Set: Autosomal recessive hyper IgE syndrome
Species: Homo sapiens
Database: Enrichr library Rare Diseases AutoRIF ARCHS4 Predictions
Set type: genes associated with a disease
Resource: https://amp.pharm.mssm.edu/geneshot/

Genes (200):
SIGLEC1 PARP10 EHBP1L1 NFKB2 RNF19B SLAMF7 HCLS1 CORO1A PIM3 LITAF CSK LYN PLCB2 MGAT1 RPS6KA1 RNF213 GPSM3 PTK2B ACSL1 LILRB3 PPM1M LCP1 TGFB1 OSCAR TLR8
PTPN6 SPI1 IRF9 NCKAP1L DOCK2 CD4 TFEB NFKBIE SP110 PIK3R5 SOCS1 TYMP ARAP1 SLC15A3 GMIP TYK2 IFIT3 AKNA LILRB1 STXBP2 IRF7 ADGRE5 ADORA2A IL4R LAP3
STAT6 EHD1 MYO1G PILRA ELL ADGRE2 PIK3CD OAS1 OAS2 OGFR ARHGEF1 ISG20 PARP12 RELB CYTH1 SUN2 CCDC88B SBNO2 ARHGAP25 TNFRSF14 HCK SLC43A2 SQOR IKZF1 ZC3H12A
FNBP1 APOL3 SH3BP1 TNFRSF1B TAP1 LAPTM5 HLA-A ARHGAP30 AOAH CTSZ PTPRC ZNFX1 SASH3 PARVG TRAF1 NCF1 KLF13 PPP1R18 SHFL DDX60L TCIRG1 LILRB4 GBP2 EMILIN2 MYO9B
IFIH1 CTSS SIGLEC9 IL6R PRKCD TLR2 CD48 TRIM25 GPR132 ADA2 NBEAL2 APOL6 SUSD6 HLA-E RASAL3 DTX3L HELZ2 TRIM22 ARRB2 FGR TNFAIP8 SIPA1 RIN3 STX11 HLA-B
MX1 PSD4 CMPK2 GRAMD1A DOCK8 TNFAIP2 LCP2 UNC93B1 TEP1 NLRC5 MOB3A BCL3 MPEG1 TMEM127 MAN2B1 CD53 TICAM1 ARHGAP45 DHX58 LGALS9 CYTH4 VASP APOBR LSP1 VAV1
PLEKHO2 FMNL1 CDC42SE1 IRF1 ARID5A ITGAX PLEKHO1 FGD2 STAT5A GAK RHBDF2 RHOG NFKB1 SMAP2 RAPGEF1 THEMIS2 TMC6 PIK3AP1 CD40 ARHGAP27 NCF1C WAS ELF4 NOD2 ADCY7
DENND1C RASSF5 WIPF1 CD274 LILRB2 ARHGAP4 PARP14 AMPD3 MX2 TNIP1 IL10RA SLAMF1 NCF2 HLA-DRB1 IRF5 CCR5 AP5B1 GRK2 ADAM8 APBB1IP NINJ1 EPSTI1 RUNX3 NCF1B ICAM1
